# FOXD4L6 (forkhead box D4 like 6)

Organism: Homo sapiens
Source: ChEA3 tissue library, hematopoietic
Content: genes co-expressed with the factor in samples of this tissue

Co-expressed genes (300):
TAS2R16, MRPL42P2, NPY5R, UBQLN3, ZFRP1, CH17-128G5.1, RP11-200A13.1, RP11-289K10.1, KRT8P49, AJ239318.1, RP11-275O4.4, DUX4L21, RP11-424E7.6, RP11-178H8.3, AC004866.3, SLC7A15P, AC009477.7, RP11-1042B17.4, RP1-53C18.3, AC074375.1, RP11-747H12.1, AC007312.3, SSTR5, NPVF, AC002075.3,
RP11-521A24.1, GAREM1, ATP6V1G3, OR8F1P, SSU72P1, OR4C49P, USP9YP23, AP1S2P1, IFNA17, RNF11P2, MARK2P6, MTHFD2P6, RP11-15J23.1, GJA10, RP11-457P14.6, LA16C-349E11.1, RP1-200G19.1, FAM166AP7, SLC35G3, ACSS3, SLC44A5, DAP3P2, DNAJC5G, RP11-34H11.6, RP11-375N9.2,
DEFA5, RP11-1H8.4, RP11-98P2.1, KRTAP12-3, CYCSP22, RBBP8NL, SNRNP35, AC139103.1, CCL20, ERHP2, CTC-471J1.10, RP11-344G13.2, RP11-348M3.6, SPANXN2, FXYD4, ARL5AP2, OR2H5P, CBLN4, RP11-736K12.1, NLRP4, OR2T5, IRAK2, CHAT, MAS1L, SPATA33,
RP11-349G13.2, CDH8, TMPOP1, VHLL, GRIA3, RP11-72M10.5, LPIN3, SLC25A14P1, C1QL1P1, ADAM15, PPFIA2, TMEM266, DUX4, RARRES2P6, RPSAP51, RP11-490P13.2, TTI2, RP11-738O11.9, RP11-87O11.1, RP11-179H18.8, OR4D7P, CDY5P, CDY9P, RP11-212P7.1, SLC20A1P3,
RP11-241M13.2, ICAM1, TUBBP5, RP11-554D14.4, AC136616.1, HMGN1P6, AC110754.3, PYROXD1, RP11-113D6.3, ASCL4, ACTR3P2, CFHR5, SOCS5P1, DSCAML1, CAPS, MMP10, TPMTP4, RP3-419C19.3, RCN2, OR10Y1P, RP11-641C17.4, AC007742.3, ELOCP26, RP11-136I13.1, BARHL2,
S1PR5, RTP3, IL2, RP11-182E14.1, CALHM5, SH3GL2, EPS8L3, ZIC4, RP11-794P6.2, OR1X5P, AC130360.7, NUTM2HP, SERPINA11, GFM1, MTND4P28, CTC-325H20.7, GPR151, RP11-539D10.1, PELP1, RP11-395C17.1, FAM25C, RP5-890O15.3, AC007562.1, RP11-320N7.1, GET4,
NBPF7P, RP11-364B14.3, ANKRD33, ANKDD1A, DNAH9, FRAS1, TMEM106B, VDAC1P8, RP11-41L14.1, MTCYBP24, OR4K16P, GSTM3P2, RP1-188K17.2, ZBTB8B, TMEM50B, USP17L14P, UPP2, RP11-428J1.2, SPDYE19P, PPARD, CBX1P3, SLC6A5, RP3-340B19.5, KCTD8, RP11-55C6.1,
ACOX2, PPFIA1, ACTBP12, C4orf17, LDLR, RP4-761I2.5, CP, VDAC1P5, RP11-382D8.3, GSTT1, SRP72P1, CTB-78O21.1, RP11-307O1.1, OR52A1, KRABD5P1, COX7B2, RNF34, PPP1R11P1, RP11-419M24.4, DUX4L20, DUX4L22, DUX4L23, DUX4L24, ABCC4, RP11-351I21.6,
MAP7D2, CTD-2037K23.1, KRT71, BCAR1, CCDC181, AZGP1P1, USP44, HMGB1P25, CLCA2, OACYLP, TUBB8P9, ZNF559-ZNF177, CDH13, NNAT, MTCO3P43, APOL4, CBX1, PDE11A, FNDC11, SUPV3L1, DDIAS, PCDHB16, LCE2B, EFCAB3, CTB-60B18.23,
CYB561A3, HHAT, RP11-553L6.3, RP11-79P5.3, H2AZP6, KRT8P14, FAM86GP, NOL4, RP11-486B10.4, KLHL40, ST3GAL1P1, FOLR1, GPR149, RP11-91K8.4, PCDHB10, PRDM13, RP11-777B9.5, BNIP3P16, SYTL2, RP11-301A5.2, RP11-814E24.1, SNAP29, AC000367.1, SEL1L2, TRIM56,
CH17-78J1.1, AP003068.18, AC092106.1, VPS13B, RP11-111H13.1, DIS3L2, GSTA7P, CDS1, ZNF169, EIF4EP2, SIRPAP1, HM190170.1, TPMTP1, RBPJP6, FRRS1L, SNX18P10, RP11-541M12.3, RBM17P2, RP11-365F18.3, SLC39A12, RP11-109G23.1, PACRGL, OR8I2, RP11-629B11.4, RGPD3,
MFAP3, MID1, CCDC177, CBX1P1, INSL6, FAM228B, PMS1, APLP1, THAP12P8, ZNF302, KRT8P11, NHLH1, RP11-597A11.3, GLDCP1, AC079753.4, C8orf48, ZNF571, GPM6A, CDHR2, CH507-254M2.4, RAD51D, OCSTAMP, CBX3P5, USP17L6P, STOML1
